Compounds and their targets, Probes & Drugs
Organism: Homo sapiens
Each line gives the genes, then the name.

CDK2 (biochemical pActivity 4.6) -> Aristolochic acid D
CDK2 (biochemical pActivity 4.68); SRC (biochemical pActivity 9.35; cellular pActivity 9.35) -> AP23464
CDK2 (biochemical pActivity 4.72) -> RTC13
CDK2 (biochemical pActivity 4.87); CCND1 (biochemical pActivity 7.52); CDK4 (biochemical pActivity 7.52) -> PD082516
CDK2 (biochemical pActivity 4.96); GSK3B (biochemical pActivity 4.54) -> PD005554
CDK2 (biochemical pActivity 5.11); TLR1 (cellular pActivity 5.65); TLR2 (cellular pActivity 5.65) -> PYROGALLIN
CDK2 (biochemical pActivity 5.12) -> WAY-615029
CDK2 (biochemical pActivity 5.15) -> BGG463
CDK2 (biochemical pActivity 5.16) -> PD241875
CDK2 (biochemical pActivity 5.41); CDK9 (biochemical pActivity 5.13); CCNE1 (cellular pActivity 5.41) -> LDC3140
CDK2 (biochemical pActivity 5.44); CCND1 (biochemical pActivity 8.0); CDK4 (biochemical pActivity 8.0) -> PD080961
CDK2 (biochemical pActivity 5.54); CDK4 (biochemical pActivity 5.05); CCNE1 (biochemical pActivity 5.54) -> PD007884
CDK2 (biochemical pActivity 5.58); CCND1 (biochemical pActivity 7.7); CDK4 (biochemical pActivity 7.7) -> PD084840
CDK2 (biochemical pActivity 5.7); CYP1A1 (substrate); AHR (agonist) -> Indirubin
CDK2 (biochemical pActivity 5.77); CDK1 (biochemical pActivity 7.2) -> PD081438
CDK2 (biochemical pActivity 5.82) -> PD004709
CDK2 (biochemical pActivity 5.89); CDK1 (biochemical pActivity 5.8) -> PD006974
CDK2 (biochemical pActivity 5.92) -> ARISTOLACTAM I
CDK2 (biochemical pActivity 5.94); PAK4 (biochemical pActivity 7.89; cellular pActivity 8.05) -> PD128520
CDK2 (biochemical pActivity 5.98); PRKCZ (biochemical pActivity 8.29) -> PKC-9
CDK2 (biochemical pActivity 6.06); FLT3 (inhibitor; biochemical pActivity 6.47) -> GW824645A
CDK2 (biochemical pActivity 6.14); GSK3B (biochemical pActivity 6.01) -> PD005553
CDK2 (biochemical pActivity 6.16); CDK1 (biochemical pActivity 5.52); NTRK1 (cellular pActivity 7.2) -> TrkA Inhibitor
CDK2 (biochemical pActivity 6.17); CDK4 (biochemical pActivity 5.03) -> PD129731
CDK2 (biochemical pActivity 6.18); CDK1 (biochemical pActivity 5.6) -> PD004722
CDK2 (biochemical pActivity 6.27); CDK4 (biochemical pActivity 6.17); CHEK1 (inhibitor) -> SB218078
CDK2 (biochemical pActivity 6.36); KDR (biochemical pActivity 5.49); GSK3B (biochemical pActivity 8.3) -> PD083980
CDK2 (biochemical pActivity 6.41) -> E226
CDK2 (biochemical pActivity 6.46); CDK1 (biochemical pActivity 6.85); GSK3B (biochemical pActivity 6.72) -> PD005551
CDK2 (biochemical pActivity 6.51); CDC7 (biochemical pActivity 8.15; cellular pActivity 6.07) -> CHEMBL2348154
CDK2 (biochemical pActivity 6.54) -> PD007959
CDK2 (biochemical pActivity 6.57); GSK3B (biochemical pActivity 6.11); CHEK1 (biochemical pActivity 4.03) -> PD005552
CDK2 (biochemical pActivity 6.77); CDK1 (biochemical pActivity 7.52); CDK4 (biochemical pActivity 7.0) -> Flavopiridol
CDK2 (biochemical pActivity 6.77; cellular pActivity 6.77); CDK9 (biochemical pActivity 8.38; cellular pActivity 8.38) -> Diaryl amine derivative 1
CDK2 (biochemical pActivity 6.85); CCNA2 (biochemical pActivity 6.85) -> PD004711
CDK2 (biochemical pActivity 7.08) -> PD083591
CDK2 (biochemical pActivity 7.17) -> PD082361
CDK2 (biochemical pActivity 7.22); CDK4 (biochemical pActivity 6.68) -> PD006036
CDK2 (biochemical pActivity 7.23); GSK3B (biochemical pActivity 4.4) -> PD008322
CDK2 (biochemical pActivity 7.52) -> PD004708
